Disease: multiple mitochondrial dysfunctions syndrome 2
Species: Caenorhabditis elegans
Database: Alliance of Genome Resources disease annotations
Description: A multiple mitochondrial dysfunctions syndrome that is characterized by increased serum glycine and lactate, developmental regression in infancy, an encephalopathic disease course with seizures, spasticity, loss of head control, and abnormal movement, and has material basis in autosomal recessive inheritance of homozygous mutation in the bolA family member 3 gene on chromosome 2p13.
Identifier: DOID:0080134
Synonyms: BOLA3 deficiency; MMDS2; multiple mitochondrial dysfunctions syndrome 2 with hyperglycinemia
Parent terms: is a autosomal recessive disease; is a multiple mitochondrial dysfunctions syndrome; is a glycine encephalopathy
Evidence codes: IEA electronic annotation

Associated genes (1):
- Y105E8A.11 (BolA-like protein 3): implicated via orthology, IEA based on BOLA3 (Hsa)
